Organism: Xenopus tropicalis
Source: Gene Ontology annotations
Aspect: cellular component
Evidence codes: IBA biological aspect of ancestor; IEA electronic annotation

Genes annotated directly (4):
- myl3 (myosin light chain 3): is active in, IBA
- polr2m (RNA polymerase II subunit M): is active in, IBA
- ankrd2 (ankyrin repeat domain 2 (stretch responsive muscle)): located in, IEA
- klhl40 (kelch like family member 40): located in, IEA | is active in, IBA

Further genes annotated to more specific terms (49):
actn1, actn2, actn3, actn4, c7h10orf71, casq1, casq2, csrp1, csrp2, csrp3, des, dst, fbp2, fhl2, fhl3, fhl5, frg1, kcnn1, kcnn2, kcnn3, ldb3, LOC100144954, myoz1, myoz2, myoz3,
mypn, neb, nebl, nexn, nrap, obscn, palld, parva, parvb, pdlim1, pdlim3, pdlim4, pdlim5, ppp1r12a, rtn2, smn1, stub1, synpo, synpo2, synpo2l, tcap, trim63, ttn, unc45b

GO term: I band
A region of a sarcomere that appears as a light band on each side of the Z disc, comprising a region of the sarcomere where thin (actin) filaments are not overlapped by thick (myosin) filaments; contains actin, troponin, and tropomyosin; each sarcomere includes half of an I band at each end.
Identifier: GO:0031674
Synonyms: I disc; isotropic disc; J disc
Parent terms: is a cellular anatomical structure; part of sarcomere
Child terms with annotated genes: Z disc (49)
